Organism: Mus musculus
Source: PathWhiz, Enrichment Map gene sets
Note: members projected from human orthologs

Genes (7):
Adcy2, Avpr2, Fshr, Gnb1, Gng12, Gngt1, Prkacb

Pathway: Vasopressin Regulation of Water Homeostasis
Identifier: PW000447
